Organism: Homo sapiens
Source: Harmonizome dataset GEO Signatures of Differentially Expressed Genes for Diseases
Set type: disease perturbation
Association: gene-disease associations by differential expression of gene following disease perturbation
Measurement: gene expression by microarray

Increased expression (300):
DDR1, SHQ1, LSM14A, NRBP2, ARHGAP17, AP3M1, ZNF84, ZNF532, TIMMDC1, LUC7L2, LNP1, PHF10, CSDE1, SRI, IARS2, FBXW7, TRMT1L, CWC22, RAD1, FGFR1, THOC2, FAM50A, TYW3, FADS1, NEBL,
CCDC25, GARS1, TCEAL3, LPXN, MAP2K3, ORC2, TMEM185A, ZNF558, GLUL, ALDH9A1, MSRB1, DESI1, AMT, HMGB1, SPG21, BBS2, VPS13C, TMEM41B, VMA22, UBR7, TIPRL, ANAPC4, ZNF410, ZBED4, HSPB8,
GMPS, RNF150, SCML1, BRI3BP, RPS6KC1, TMEM120A, NDUFA9, ERBIN, ZNF23, SMYD5, SETD7, TEX261, ZMAT2, ARL8B, LIN52, FUCA2, PSMD12, ABHD10, PSMA1, ORC3, ACTN2, PREP, KIF5A, NOA1, FBXO25,
RNASET2, ZNF839, TUBGCP4, YIPF6, SMG8, HEXB, RAB11A, PPT1, ASNSD1, PPARA, ZNF274, RAD17, RTN3, TRAPPC9, DPH5, USP8, FAM13B, ZNF426, PEX12, PDSS2, POLR2C, BRAP, SYNCRIP, TRIM45, PSMD10,
PREPL, OGFOD1, RWDD4, ERCC6, APP, GNPDA1, NUDT16L1, UBE2D3, ZMYM4, NOP56, MLH1, MOAP1, ADI1, ANKH, SCMH1, DNAJC18, CCDC43, HCCS, SFMBT1, SEC31A, BRCC3, VMA12, PROM2, SLC25A38, DRG1,
SLAIN2, MTMR4, PSMA6, CHML, MAPKAPK5-AS1, RRAGC, SNRPA1, GJA1, PIGU, RABL3, SHOC2, SLC9B2, CHPT1, KARS1, PGM1, TNRC6A, TMCC1, RBM8A, GHITM, PEX11B, BUB3, LONRF2, BUD13, MIPEP, SUPT7L,
GABARAPL2, LOC286437, PLAG1, PPP2R2A, ENO2, MTCH2, MARCHF3, PSMD14, ANKMY2, SLC25A16, ASMTL, PARVA, HNRNPH2, DIS3, RANBP2, IPO7, NARS1, NAA25, UBR1, ELP4, AZIN1, CLASP2, COPB1, ALG8, ATXN10,
ST13, MKRN1, NUTF2, RXYLT1, PIK3R3, DNAAF9, RHBDD2, VASH1, INTS8, CCT6A, SLC25A14, POLR3GL, PSME3, LRRC1, MGC16142, TNIK, UBE2G1, INPP5A, PSMC1, LTA4H, DELE1, CS, LRRC28, TARBP1, AGPS,
LOC440434, CHMP3, CHUK, SLC22A15, VAMP4, WDR70, TTC31, FAM114A2, DDX46, UBA5, TERF2IP, GCDH, MOB3C, PABIR2, HNRNPH3, STRN, SSR1, LCMT1, NICN1, DLD, MAPK1, PDIA5, PLAAT1, IFT46, RBM18,
KPNB1, MTMR2, PARP2, UBL3, ATPAF1, LMAN2L, ODC1, PSMD2, COX7A2L, GAA, PGBD3, PAN2, DUSP14, SEPHS2, PPP2R5C, SNW1, IRGQ, SIAH1, TP53BP2, THAP6, MFAP1, CRBN, DNAJA3, AP4B1, ALDH3A2,
DDX47, TMEM222, SLTM, ZNF561, ZW10, TRIAP1, LRRC2, TRIP4, NAA20, CANX, ATOSA, USP47, P4HTM, SEPHS1, LMBR1, MTFMT, HLTF, DCAF7, PSMG2, IFT88, WDR81, DPP8, MTARC2, TCEAL8, PMS2P3,
LONP2, ALDH1L1, TPM1, SSR3, GBE1, HSPA14, HNRNPA1, FBXO32, RPS6KA2, EIF4G1, YTHDF2, RDH8, TMEM164, NUP155, HTRA1, MEIS2, SDC4, ARPC2, STRADB, AFDN, FGD6, PDIA3, CIAO1, CERK, DUSP18

Decreased expression (300):
BLVRB, RPS11, GAS2L1, ACACB, FAU, LYRM7, TFEB, RASSF3, PSMB6, IAH1, UBA52, COXFA4, NDUFA3, HSPB2, MRPL12, RPL29, GNB2, RPL35, SDR39U1, TRUB2, UBAP2, NDUFA13, ABHD14A, POLR2I, GPX4,
RPL36, NDUFB10, SDCBP2, THAP4, RILP, MTUS2, PIGP, SURF2, MEDAG, COX8A, WTAP, RPL8, COX7A1, CA4, COX4I2, SLC36A4, BACC1, NDUFB9, FKBP1A, MZT2B, COQ4, NDUFA12, PTRHD1, RPL23A, RPL28,
SERF2, ASB6, ERCC1, HSPBP1, OBI1, HYPK, COQ9, UQCC6, UBE2D4, DRAP1, YBX1, COX6B1, NKX2-5, COA6, SCAND1, SNTA1, BOLA1, IER3IP1, MTMR12, CHCHD2, FMC1, TRIM3, CIAO2B, NDUFB11, AP2S1,
SH3BP4, SOX9, CIB1, NAA60, CKMT2, RAB7A, SSR4, SCRIB, CRYAB, CLPP, HOXA7, AURKAIP1, OGFOD3, DNAJC4, PFDN2, PDK2, MRPL36, SMIM26, CTTN, TMSB10, RPL27, ELAVL1, RIPOR3, ATP5F1D, MCRIP2,
ZNF133, COX5B, ATP6V1F, TNRC6B, ISOC2, PTGDS, ARMC8, ZNF493, GNG5, RBM12B, SNAPC1, ZNF706, ADAMTS10, CKM, MZT2A, SNORD104, MRPL24, HSPA12B, TNS2, FTL, IRF2, GFER, C15orf61, RPP25, TRPT1,
DUT, MXD4, DENND4B, KIF3A, DACH1, FOXO6, NPC1L1, ARHGEF18, MRPL54, PCDHGA10, BCL11A, SLC13A3, DGAT1, VEZF1, NRIP1, TMEM220, FKSG49, RPL39, MRPL34, RSPH4A, MOSMO, FLRT2, RPP25L, CHD1, CYB5A,
FANCM, OST4, ZNF267, PMF1, CARD8, RPS10, PLN, AEBP2, PTER, COX6CP1, DDT, PHPT1, TCF4, CREB3L2, DOCK1, LIFR, PET100, BLOC1S1, CCDC167, B3GALT6, RPL41, SNX14, REX1BD, HDDC3, EXOSC4,
BCKDK, MLIP, ATP5F1E, MNT, SLC52A1, MYL3, PRPF8, LAGE3, ALKBH6, TRAPPC5, COX14, TRIP10, FKBP8, TBX2, LSM10, CLEC3B, MRPL48, RPL30, FEM1A, PSMB3, PPM1F, SELENOW, LOXL2, NAXE, NXN,
SMARCD3, CALM3, SSTR3, DPM3, OR51J1, LMNA, ROGDI, PQBP1, DECR1, MAP2K2, PPP1CB, LOC283683, CYBA, IGF2BP3, LYSMD1, LHFPL6, PEMT, ATP5MJ, EIF3K, NOP53, HPD, IMPDH2, POLR2J, MT-ND2, ATP5MC1,
MAP3K5, ASXL1, C12orf57, NDUFA1, ANP32B, RBIS, PPP1R16A, PCDH7, DNAJC5G, DGKE, LDB3, LOC286052, SLC25A36, FAM117B, PLA2G5, TMEM88, PGAM2, SEC22B, CYB5R3, CDC42EP4, RAB14, MT1E, MT2A, NDUFA11, COL6A1,
PRADC1, RPL32, GPT2, RPS20, EBF1, PPM1N, COX7C, FIGN, TSHZ1, HES4, COX6A2, NDUFC2, FBXL3, SLC27A1, RCN1, HSPB3, BLOC1S3, PDGFA, COX17, TAF15, RBM42, NBEA, FBXL15, PPP3CA, CCDC86,
MRPS23, COX7CP1, ROPN1B, NDUFB3, YTHDC1, DNAJC1, TIMM44, KDM4B, ZBTB43, C8orf82, HIGD2A, APBB1, ANKRD39, E2F3, TOB2, SH2B1, RHOD, STON2, YIPF3, RPL31, STK4, MYL2, EDEM3, NDUFAB1, PRDX4

Set: Viral cardiomyopathy_Myocardial tissue_GSE4172
Study: GSE4172
Link: http://www.ncbi.nlm.nih.gov/geo/query/acc.cgi?acc=GSE4172
